thiamine metabolic pathway
Rattus norvegicus, Rat Genome Database Pathway Ontology annotations

Those metabolic reactions involving thiamine, a water-soluble vitamin of the B complex. It is synthesized in bacteria, fungi and plants while animals obtain thiamine from food. Thiamine insufficiency results in a condition called beriberi.

Identifier: PW:0000136
Parent terms: is a metabolic pathway of cofactors, vitamins, nutrients
Evidence codes: IEA electronic annotation; ISO sequence orthology

Genes annotated directly (5):
- Tpk1 (thiamin pyrophosphokinase 1): IEA from KEGG; ISO from SMPDB
- Thtpa (thiamine triphosphatase): IEA from KEGG; ISO from SMPDB
- Nfs1 (NFS1 cysteine desulfurase): IEA from KEGG
- Slc19a2 (solute carrier family 19 member 2): ISO from SMPDB
- Ntpcr (nucleoside-triphosphatase, cancer-related): ISO from SMPDB
